Set: mRNA Splicing
Species: Homo sapiens
Database: Harmonizome dataset Reactome Pathways 2024
Link: https://reactome.org/PathwayBrowser/#/R-HSA-72172
Set type: pathway
Association: protein-pathway associations from curated pathways
Measurement: association by literature curation

Genes (212):
U2AF1L4, SF1, HNRNPK, SNRPA1, MAGOHB, PRPF38A, SRSF3, PRCC, ACIN1, PPIL3, LSM6, SF3B1, RBM5, PCBP1, SYF2, TXNL4A, DHX38, ALYREF, PPIE, CASC3, SRSF12, RBM10, BUD31, PPWD1, SRSF2,
PPIL2, TRA2B, EFTUD2, EIF4A3, RNPS1, SF3A3, YJU2, POLR2C, LSM3, SNW1, PDCD7, XAB2, BUD13, LSM2, SNRPE, ISY1, CDC5L, HNRNPH2, CDC40, WBP11, PHF5A, SART1, PPIG, SNRPD1, HNRNPC,
PRPF40A, WBP4, SNRPD2, HNRNPR, POLR2H, ZNF830, NCBP1, PPIH, SRSF6, TFIP11, SLU7, PRPF3, TCERG1, GTF2F1, POLR2A, SNRPB, UBL5, DHX35, NSRP1, PRKRIP1, DHX15, PRPF8, POLR2D, POLR2L, SRSF10,
SRSF8, HTATSF1, PCBP2, SNRPG, SF3A1, HNRNPA1, CWF19L2, CTNNBL1, RBM17, LSM8, SMU1, DDX41, LSM5, SNRPC, PQBP1, SNRNP200, CWC22, RBM7, ZMAT5, RBMX, RBM25, MTREX, LENG1, LSM7, PRPF4,
SRSF4, DDX5, CACTIN, HNRNPD, SNRNP70, SNRNP48, POLR2I, U2SURP, UPF3B, GTF2F2, LSM4, LUC7L3, RBM42, CRNKL1, HNRNPL, STEEP1, NKAP, SRSF9, CWC27, HNRNPA2B1, HNRNPF, NCBP2, SNIP1, SF3B6, FAM50A,
SRSF11, SNRPN, C9orf78, ZCRB1, U2AF1, MFAP1, CCAR1, PLRG1, PNN, SRSF7, SMNDC1, HNRNPM, RBM8A, RBMX2, DHX16, SDE2, PRP4K, FAM32A, SUGP1, PRPF18, U2AF2, SNRPA, SF3B2, SNRNP35, POLR2E,
SRSF1, ZRSR2, PPIL1, SF3B4, PTBP1, CWC25, PRPF6, IK, AQR, PRPF19, PRPF31, POLR2B, SRRT, USP39, RBM22, GPATCH1, HNRNPU, ZMAT2, WDR70, SNRNP27, SAP18, SNRPF, DHX9, FUS, CWC15,
GCFC2, SRRM2, POLR2J, SNU13, POLR2G, SNRPB2, DDX46, SNRNP40, PPIL4, SNRPD3, HSPA8, RNPC3, SRRM1, SF3B5, SRSF5, YBX1, DNAJC8, DDX39B, DDX23, POLR2F, GPKOW, HNRNPH1, CCDC12, BCAS2, CHERP,
RBM39, SF3A2, DDX42, POLR2K, DHX8, RNF113A, MAGOH, PPP1R8, SF3B3, HNRNPA3, SNRNP25, PUF60
